GO term: acetyl-CoA metabolic process
Species: Candida dubliniensis CD36
Database: Gene Ontology annotations
Description: The chemical reactions and pathways involving acetyl-CoA, a derivative of coenzyme A in which the sulfhydryl group is acetylated; it is a metabolite derived from several pathways (e.g. glycolysis, fatty acid oxidation, amino-acid catabolism) and is further metabolized by the tricarboxylic acid cycle. It is a key intermediate in lipid and terpenoid biosynthesis.
Identifier: GO:0006084
Synonyms: acetyl coenzyme A metabolic process; acetyl coenzyme A metabolism; acetyl-CoA metabolism
Parent terms: is a acyl-CoA metabolic process
Child terms with annotated genes: acetyl-CoA biosynthetic process (3); isopentenyl diphosphate biosynthetic process, mevalonate pathway (2)
Aspect: biological process
Evidence codes: IEA electronic annotation

Genes annotated directly (1):
- ERG13 (hydroxymethylglutaryl-CoA synthase): acts upstream of or within, IEA

Further genes annotated to more specific terms (5):
- HMG1 (hydroxymethylglutaryl-CoA reductase (NADPH))
- ACS2 (acetate--CoA ligase)
- MVD (diphosphomevalonate decarboxylase)
- CD36_85700 (phosphopantothenate--cysteine ligase)
- ACS1 (acetate--CoA ligase)
